GO term: protection from non-homologous end joining at telomere
Species: Xenopus laevis
Database: Gene Ontology annotations
Description: A process that prevents non-homologous end joining at telomere, thereby ensuring that telomeres do not fuse.
Identifier: GO:0031848
Synonyms: protection from NHEJ-mediated telomere fusion
Parent terms: is a telomere maintenance in response to DNA damage; part of telomere capping
Aspect: biological process
Evidence codes: IEA electronic annotation; ISS sequence or structural similarity

Genes annotated directly (4):
- dclre1b.L (DNA cross-link repair 1B L homeolog): acts upstream of or within, IEA
- nbn.L (nibrin L homeolog): acts upstream of or within, ISS
- terf2.L (telomeric repeat binding factor 2 L homeolog): acts upstream of or within, IEA
- terf2.S (telomeric repeat binding factor 2 S homeolog): acts upstream of or within, IEA

Shown not to apply (1):
- terf2ip.L (TERF2 interacting protein L homeolog): acts upstream of or within, ISS
